Gene list: WM1799
Species: Homo sapiens
Database: Enrichr library DepMap CRISPR GeneDependency CellLines 2023
Set type: genes whose CRISPR knockout reduces the fitness of a cancer cell line
Resource: https://depmap.org/

Genes (507):
SUZ12, SELENOH, NAA30, FAAP20, KCNK7, CYP27B1, CDH2, H2AC7, PKN3, PGP, SCAF4, NASP, NDUFB8, SOX10, ZEB2, MRPL16, ELOA, NDUFA5, GLRX5, ZFP91, SETD2, TKT, SCG5, KPNA2, PRRC2C,
TIMMDC1, NRDC, POGZ, TCERG1, GJA3, MRPL9, CCDC85B, PPP6C, NDUFAF3, DPY30, SLC39A10, OTUD5, FEM1B, ZC3H7A, OR4K1, H2BC26, ACACA, ANKRD49, ACSL3, MIPEP, HECTD1, LMNA, SMIM7, KRTAP4-3, PRCC,
STAT5A, RPIA, ILK, MRPS31, MRPL28, TMEM134, NAA40, NDUFA8, PPM1D, ATP5MG, LENG8, OR9G1, PSMF1, PDE12, BORCS7, TRIT1, BCS1L, AARS2, PDSS1, MED19, TLCD1, NCOA4, CRAMP1, MITF, TYRO3,
NSMCE1, VCPIP1, PPIH, C1QTNF4, RBM5, TBL1XR1, PSTK, TMCO6, PEA15, ARHGAP11A, SMARCA4, RPL41, UXS1, MZT2A, EPOP, COX10, KEAP1, SLC25A33, TSEN34, KIAA1143, SIVA1, RHOF, MBTD1, QRSL1, CEP43,
SSH3, OR5A1, PTDSS1, KCTD10, PITPNM1, VMA21, GPR137, NDUFB4, OGA, NXT1, COX8A, PTBP1, CCL4, REX1BD, SOX9, SMG8, TDP2, ATXN10, UBE2Z, LDLR, HAPSTR1, EFNA3, GID4, TMX2, PFKFB4,
TRPC4AP, NDUFA1, PRKAR1A, TSC22D2, VEZF1, RCOR2, SLC25A38, EBI3, BCKDHA, CDS2, FDFT1, NDUFAF7, HAPLN2, SPAG5, COX6B1, INHBE, RBM15, PARS2, SREBF1, METTL5, ISCA1, NSMCE4A, BRAF, SCYL1, TBC1D10C,
SEPHS2, FUCA1, BIRC6, NOA1, NDUFA2, ZFC3H1, MRPL48, FOXO3B, AP1G2, TSSK6, DDX43, TNS3, NCKAP5L, MRPS7, MUS81, ISYNA1, DNAJC13, PRRC2A, PARL, LRRC37A3, KATNB1, PPP2R2A, NAF1, FAF2, XPR1,
CDC25A, MRPS9, TAF1D, SLC3A2, ASCC3, MBTPS2, TSFM, C1QBP, TLN1, PDCD5, VPS52, MRPL14, MTMR6, COQ2, VCPKMT, UBE2H, PPM1G, DOLPP1, KIF2C, TMEM216, CD248, LRFN4, MTDH, IRF4, ANKRD52,
ASF1A, C2orf68, MICOS10, RCC1L, UBE2O, EMSY, MRPL17, PAQR6, HOXD13, MAPRE1, LSM12, COX11, TRMT61B, ALG10B, H3C11, MAPK1, ZDHHC18, SNX32, PIAS1, FASN, ALKBH5, PTMS, PHF8, CBFB, AGAP2,
NDUFA6, ATRX, NDUFC1, BRD1, PFDN4, CDIN1, H1-2, IMPDH2, OVGP1, MRPL24, RB1CC1, NFRKB, ARID2, CNIH2, HIF1AN, ZDHHC24, MCCD1, RNF40, NISCH, HNRNPA2B1, PC, SPECC1L, CASC3, LIPT1, EP300,
VPS29, PRDM10, KRTAP9-6, DMAC1, DAXX, MPC2, CIRSR, MANF, NMNAT1, GPI, SIX1, ANO1, RHOA, CTDNEP1, FDX1, IPPK, FAM222B, ARL4D, PELI3, TSLIG3B, PAXIP1, PTK2, FPGS, CCDC137, NR2C2AP,
TIPRL, FADD, CUL2, CKS2, CENPX, SOCS3, PAGR1, AURKAIP1, ETV5, DRAP1, LARP6, FGFBP3, DARS2, CAD, PITRM1, SSX5, SRSF9, C17orf58, MRPL51, MAF1, RPP25L, DNAJA1, ERAL1, DDX1, DHODH,
NDUFB6, SNRNP48, MAP3K11, NDUFV2, ZNF706, H3-4, CHKA, APH1A, TAF3, RAPGEF2, SLC7A1, ARMC5, COX4I1, POLR1G, CFDP1, ATP5ME, EIF3K, TAF11, SYNCRIP, OR4D2, MAP1LC3B, BCKDHB, EHMT2, SLC7A5, CFAP410,
CCDC22, GOT2, DUSP10, GTPBP2, PCNX3, SVBP, SPRING1, DBT, ARHGAP9, MRPL23, TXNDC17, CCDC6, HNRNPD, MRPS6, MOG, KIF18B, PABIR1, SRRM2, PMVK, UMPS, H2BC3, MRPS18B, RMI2, SCAND1, MRPS28,
MRPS26, KMT5B, TUBE1, TMEM150A, HSPA14, ANKS6, BRD2, MDM2, SLC25A1, KLF16, PSME3, TEFM, SLC25A41, COX6C, ARID1A, VCL, TEN1, NPB, KRT31, DDA1, TXNRD1, SLC4A7, BORCS5, MYEOV, EXOC2,
CYC1, HUS1, METTL17, NDUFS2, YTHDF2, MRPS35, MLX, PDS5A, KCNJ9, CAMLG, NCOA3, RSPH9, PIGS, GLRX3, SMIM3, TRIM28, CAPN1, IMMT, GGN, COASY, STN1, HNRNPR, RELA, SACS, XRCC1,
LIAS, LYRM2, PDCD6IP, YPEL3, PHF12, COA3, EXOC8, NDUFS3, HLA-A, HIKESHI, ATP23, RFK, NDUFB11, FERMT2, FAF1, NDUFS7, ACD, LGALS9B, WDR48, MSI2, DFFB, CLCC1, FGF19, TOR2A, RARS2,
B4GAT1, PSMG1, MED24, MRPL50, BAP1, UBR5, MED7, MEN1, WARS2, MAEA, ZBTB24, POLG2, NDUFS1, RNF168, CORO6, DUSP4, TSC2, BRMS1, HSD17B10, EMC8, INTS10, TFPT, MT2A, PPA2, UQCRQ,
COG6, UQCR10, SLC38A2, ZFX, TMEM242, CHD7, CA5A, PPME1, VWCE, MED25, STAG2, FAM50A, CSH2, VPS4A, PGLS, MRPS30, MED16, TADA2A, TRIM9, MRPL19, AKIRIN1, EGLN1, COQ10B, H2AC8, SOWAHC,
AMY2A, RSAD1, SCAF1, YJEFN3, PRAMEF18, MRPL58, AHCYL1, OR1E2, RPUSD3, MAFF, HOXA11, GCSH, ZZZ3, GIGYF2, H2AC25, MRPL15, SETD5, DLD, HNRNPA1, BLTP2, MIMS1, PSPC1, PAX3, F11R, DUSP6,
RIN1, PPP6R3, LCMT1, ZNF511, MARCHF9, MYO1A, GLI1
